# deoxycytidyl transferase activity

Organism: Arabidopsis thaliana
Source: Gene Ontology annotations
Aspect: molecular function
Evidence codes: IBA biological aspect of ancestor

Catalysis of the insertion of a dCMP residue opposite a template abasic site in DNA.

Genes annotated directly (1):
- REV1 (DNA-directed DNA polymerase): enables, IBA

Identifier: GO:0017125
Parent terms: is a nucleotidyltransferase activity
